GOBP_POSITIVE_REGULATION_OF_MITOCHONDRIAL_DEPOLARIZATION
Homo sapiens, MSigDB 2026.2.Hs, GO biological process

positive regulation of mitochondrial depolarization

Exact source: GO:0051901

Members (7):
ADCY10, DCN, KDR, MLLT11, MYOC, PARP1, TSPO
